Organism: Gallus gallus
Source: Gene Ontology annotations
Aspect: biological process
Evidence codes: IEA electronic annotation

Genes annotated directly (1):
- NEFH (neurofilament heavy polypeptide): involved in, IEA

Further genes annotated to more specific terms (14):
EPHB2, MAP1A, EPHB1, CDC42, KIF1BP, APP, PICK1, SEMA3A, ZNF365, LGMN, A0A8V0X3V8, EPHB3, PSEN1, ABCD2

GO term: neuron projection organization
A process that is carried out at the cellular level which results in the assembly, arrangement of constituent parts, or disassembly of a prolongation or process extending from a neuron, e.g. an axon, or a dendrite.
Identifier: GO:0106027
Parent terms: is a plasma membrane bounded cell projection organization
Child terms with annotated genes: dendritic spine organization (8); neuron projection retraction (1); neuron projection maintenance (7)
